# positive regulation of phosphatidylinositol 3-kinase/protein kinase B signal transduction

Organism: Aspergillus nidulans FGSC A4
Source: Gene Ontology annotations
Aspect: biological process
Evidence codes: IBA biological aspect of ancestor

Any process that activates or increases the frequency, rate or extent of phosphatidylinositol 3-kinase/protein kinase B signal transduction.

Genes annotated directly (1):
- ANIA_10756 (TORC2 complex subunit TSC11): involved in, IBA

Identifier: GO:0051897
Synonyms: positive regulation of phosphatidylinositol 3-kinase signaling/protein kinase B signal transduction; positive regulation of PI3K-PKB/Akt pathway; positive regulation of PI3K/Akt signal transduction; positive regulation of PI3K/PKB signal transduction
Parent terms: is a regulation of phosphatidylinositol 3-kinase/protein kinase B signal transduction; is a positive regulation of intracellular signal transduction
Regulates: positively regulates phosphatidylinositol 3-kinase/protein kinase B signal transduction
